G protein-coupled amine receptor activity
Rattus norvegicus, Gene Ontology annotations

Combining with an extracellular amine and transmitting the signal across the membrane by activating an associated G-protein; promotes the exchange of GDP for GTP on the alpha subunit of a heterotrimeric G-protein complex.

Identifier: GO:0008227
Synonyms: amine receptor activity, G-protein coupled; G-protein coupled amine receptor activity
Parent terms: is a G protein-coupled receptor activity
Child terms with annotated genes: trace-amine receptor activity (17); adrenergic receptor activity (11); histamine receptor activity (4); G protein-coupled serotonin receptor activity (14); G protein-coupled acetylcholine receptor activity (5); 2-phenylethylamine receptor activity (1)
Aspect: molecular function
Evidence codes: IDA direct assay; ISO sequence orthology

Genes annotated directly (2):
- Taar4 (trace amine-associated receptor 4): enables, IDA PMID:15718104
- Taar1 (trace-amine-associated receptor 1): enables, ISO

Further genes annotated to more specific terms (48):
Adra1a, Adra1b, Adra1d, Adra2a, Adra2b, Adra2c, Adrb1, Adrb2, Adrb3, Chrm1, Chrm2, Chrm3, Chrm4, Chrm5, Drd1, Drd4, Gpr88, Hrh1, Hrh2, Hrh3, Hrh4, Htr1a, Htr1b, Htr1d, Htr1f,
Htr2a, Htr2b, Htr2c, Htr4, Htr5a, Htr5b, Htr6, Htr7, Taar2, Taar3, Taar5, Taar6, Taar7a, Taar7b, Taar7c, Taar7d, Taar7e, Taar7g, Taar7h, Taar8a, Taar8b, Taar8c, Taar9
